Relations of Homo sapiens CUBN in MSigDB transcription factor motif sets, through Pathway Commons

CUBN has its expression controlled by HNF1A; LEF1; TCF4.